GO term: transcription cis-regulatory region binding
Species: Bos taurus
Database: Gene Ontology annotations
Description: Binding to a specific sequence of DNA that is part of a regulatory region that controls transcription of that section of the DNA. The transcribed region might be described as a gene, cistron, or operon.
Identifier: GO:0000976
Synonyms: transcription regulatory region sequence-specific DNA binding
Parent terms: is a transcription regulatory region nucleic acid binding; is a sequence-specific double-stranded DNA binding
Child terms with annotated genes: RNA polymerase II transcription regulatory region sequence-specific DNA binding (795); cis-regulatory region sequence-specific DNA binding (692); RNA polymerase III transcription regulatory region sequence-specific DNA binding (8); mitochondrial promoter sequence-specific DNA binding (3); core promoter sequence-specific DNA binding (31); transcription termination site sequence-specific DNA binding (2); intronic transcription regulatory region sequence-specific DNA binding (6); RNA polymerase I transcription regulatory region sequence-specific DNA binding (7); purine-rich negative regulatory element binding (4)
Aspect: molecular function
Further genes annotated only to more specific terms: 709
Evidence codes: IBA biological aspect of ancestor; IEA electronic annotation; ISS sequence or structural similarity

Genes annotated directly (8):
- JUN (Jun proto-oncogene, AP-1 transcription factor subunit): enables, ISS; IEA; ISS PMID:22083952
- NANOG (Nanog homeobox): enables, ISS; IEA
- RXRA (retinoid X receptor alpha): contributes to, IEA | enables, IEA
- ARID5B (AT-rich interaction domain 5B): enables, IBA; IEA; ISS
- NKX3-1 (NK3 homeobox 1): enables, ISS; IEA
- ZNF639 (zinc finger protein 639): enables, ISS; IEA
- ATMIN (ATM interactor): enables, IEA; IBA
- BASP1 (brain abundant membrane attached signal protein 1): enables, ISS; IBA

Genes annotated directly: enables, IEA; ISS (5):
SUV39H1, NFE2L2, CEBPA, STAT3, IRF1

Genes annotated directly: enables, IEA (125):
- A0AAA9SKG6
- AR (androgen receptor)
- ASH2L (ASH2 like, histone lysine methyltransferase complex subunit)
- ATF5 (activating transcription factor 5)
- ATF6 (activating transcription factor 6)
- ATF6B (activating transcription factor 6 beta)
- ATOH7 (atonal bHLH transcription factor 7)
- BRCA1 (BRCA1 DNA repair associated)
- BRD7 (bromodomain containing 7)
- CBX4 (chromobox 4)
- CCNT1 (cyclin T1)
- CDK9 (cyclin dependent kinase 9)
- CEBPB (CCAAT enhancer binding protein beta)
- CHD3 (chromodomain helicase DNA binding protein 3)
- CIART (circadian associated repressor of transcription)
- CREB3L2 (cAMP responsive element binding protein 3 like 2)
- CRY2 (cryptochrome circadian regulator 2)
- CTCFL (CCCTC-binding factor like)
- DHX36 (DEAH-box helicase 36)
- DLX2 (distal-less homeobox 2)
- E2F1 (E2F transcription factor 1)
- EGR2 (early growth response 2)
- ELK1 (ETS transcription factor ELK1)
- ETS1 (ETS proto-oncogene 1, transcription factor)
- ETV5 (ETS variant transcription factor 5)
- F1MNS7
- FEZF1 (FEZ family zinc finger 1)
- FOS (Fos proto-oncogene, AP-1 transcription factor subunit)
- FOSL2 (FOS like 2, AP-1 transcription factor subunit)
- FOXA2 (forkhead box A2)
- FOXA3 (forkhead box A3)
- FOXC1 (forkhead box C1)
- FOXC2 (forkhead box C2)
- FOXF1 (forkhead box F1)
- FOXJ1 (forkhead box J1)
- FOXK1 (forkhead box K1)
- FOXO3 (forkhead box O3)
- GATA1 (GATA binding protein 1)
- GATA4 (GATA binding protein 4)
- GATA5 (GATA binding protein 5)
- GATA6 (GATA binding protein 6)
- GLI2 (GLI family zinc finger 2)
- GLIS2 (GLIS family zinc finger 2)
- GRHL1 (grainyhead like transcription factor 1)
- HDAC1 (histone deacetylase 1)
- HINFP (histone H4 transcription factor)
- HMGB2 (high mobility group box 2)
- HNF1A (HNF1 homeobox A)
- HNF1B (HNF1 homeobox B)
- HNF4A (hepatocyte nuclear factor 4 alpha)
- HOXA13 (homeobox A13)
- HOXC13 (homeobox C13)
- IRF2 (interferon regulatory factor 2)
- IRF3 (interferon regulatory factor 3)
- IRF4 (interferon regulatory factor 4)
- IRF5 (interferon regulatory factor 5)
- IRF6 (interferon regulatory factor 6)
- IRF7 (interferon regulatory factor 7)
- IRF8 (interferon regulatory factor 8)
- IRF9 (interferon regulatory factor 9)
- JUND (JunD proto-oncogene, AP-1 transcription factor subunit)
- KCNH2 (potassium voltage-gated channel subfamily H member 2)
- KDM5A (lysine demethylase 5A)
- KLF15 (KLF transcription factor 15)
- KLF4 (KLF transcription factor 4)
- KMT2D (lysine methyltransferase 2D)
- LHX3 (LIM homeobox 3)
- MACROH2A1 (macroH2A.1 histone)
- MAFK (MAF bZIP transcription factor K)
- MESP1 (mesoderm posterior bHLH transcription factor 1)
- MRTFA (myocardin related transcription factor A)
- MTERF3 (mitochondrial transcription termination factor 3)
- NFKB1 (nuclear factor kappa B subunit 1)
- NR1D1 (nuclear receptor subfamily 1 group D member 1)
- PAX2 (paired box 2)
- PBX1 (PBX homeobox 1)
- PIAS1 (protein inhibitor of activated STAT 1)
- PRDM16 (PR/SET domain 16)
- PRDM5 (PR/SET domain 5)
- PROX1 (prospero homeobox 1)
- RBBP5 (RB binding protein 5, histone lysine methyltransferase complex subunit)
- RELA (RELA proto-oncogene, NF-kB subunit)
- RFX6 (regulatory factor X6)
- RXRB (retinoid X receptor beta)
- SFPQ (splicing factor proline and glutamine rich)
- SIX1 (SIX homeobox 1)
- SMAD3 (SMAD family member 3)
- SMARCA2 (SWI/SNF related, matrix associated, actin dependent regulator of chromatin, subfamily a, member 2)
- SOX10 (SRY-box transcription factor 10)
- SOX12 (SRY-box transcription factor 12)
- SOX13 (SRY-box transcription factor 13)
- SOX17 (SRY-box transcription factor 17)
- SOX5 (SRY-box transcription factor 5)
- SOX6 (SRY-box transcription factor 6)
- SP1 (Sp1 transcription factor)
- SREBF2 (sterol regulatory element binding transcription factor 2)
- TAF7 (TATA-box binding protein associated factor 7)
- TAF9 (TATA-box binding protein associated factor 9)
- TAL1 (TAL bHLH transcription factor 1, erythroid differentiation factor)
- TBL1XR1 (TBL1X/Y related 1)
- TBX21 (T-box transcription factor 21)
- TCF7 (transcription factor 7)
- TFCP2 (transcription factor CP2)
- TFCP2L1 (transcription factor CP2 like 1)
- TFEB (transcription factor EB)
- TP53 (tumor protein p53)
- TP63 (tumor protein p63)
- TP73 (tumor protein p73)
- WT1 (WT1 transcription factor)
- XRCC5 (X-ray repair cross complementing 5)
- XRCC6 (X-ray repair cross complementing 6)
- YAP1 (Yes1 associated transcriptional regulator)
- YY1 (YY1 transcription factor)
- ZBED2 (zinc finger BED-type containing 2)
- ZBED4 (zinc finger BED-type containing 4)
- ZBTB14 (zinc finger and BTB domain containing 14)
- ZBTB46 (zinc finger and BTB domain containing 46)
- ZBTB8A (zinc finger and BTB domain containing 8A)
- ZC3H11A (zinc finger CCCH-type containing 11A)
- ZNF148 (zinc finger protein 148)
- ZNF174 (zinc finger protein 174)
- ZNF217 (zinc finger protein 217)
- ZNF263 (zinc finger protein 263)
- ZNF281 (zinc finger protein 281)
- ZNF579 (zinc finger protein 579)

Genes annotated directly: enables, IBA (33):
ZNF629, ARID4B, ZNF786, ARID5A, ZNF672, ZNF646, F1N7M4, FOXN1, ZFP62, ZNF407, ZNF227, ZNF574, MEN1, ZUP1, ZNF484, ZNF668, ZNF268, ANKRD23, ZNF275, ZNF566, ZNF142, ZNF770, ARID4A, GABPB1, MAEL,
VSX1, PER2, AHRR, GLI4, ZNF154, POGZ, ZNF771, ZNF462

Genes annotated directly: enables, IBA; IEA (6):
GABPB2, PER1, TAF2, ZNF335, ZNF513, FOXH1

Genes annotated directly: contributes to, IEA (6):
- NR1H3 (nuclear receptor subfamily 1 group H member 3)
- HAND2 (heart and neural crest derivatives expressed 2)
- NFYA (nuclear transcription factor Y subunit alpha)
- HDAC5 (histone deacetylase 5)
- TCF12 (transcription factor 12)
- HAND1 (heart and neural crest derivatives expressed 1)

Genes annotated directly: enables, ISS (10):
MSX2, PAX6, MSX1, HMGA2, PPARG, SUV39H2, MEF2C, TFE3, GATA3, ZNF746
